microRNA set: regulation of nucleocytoplasmic transport (GO:0046822)
Species: Rattus norvegicus
Database: miEAA, GO Annotations indirect mature

microRNAs (1):
rno-miR-133a-5p
